# polyprenyl diphosphate synthase complex

Organism: Mus musculus
Source: Gene Ontology annotations
Aspect: cellular component
Evidence codes: IBA biological aspect of ancestor

A complex that possesses polyprenyl diphosphate synthase activity involved in the synthesis of the isoprenoid chain of ubiquinone whose length varies between organisms.

Genes annotated directly (2):
- Pdss1 (prenyl (solanesyl) diphosphate synthase, subunit 1): part of, IBA
- Pdss2 (prenyl (solanesyl) diphosphate synthase, subunit 2): part of, IBA

Further genes annotated to more specific terms (2):
Dhdds, Nus1

Identifier: GO:0032476
Parent terms: is a transferase complex
Child terms with annotated genes: heterotetrameric polyprenyl diphosphate synthase complex (2); dehydrodolichyl diphosphate synthase complex (2)
